GO term: nuclear receptor-mediated corticosteroid signaling pathway
Species: Bos taurus
Database: Gene Ontology annotations
Description: A nuclear receptor-mediated signaling pathway initiated by a corticosteroid binding to an intracellular receptor of the nuclear receptor protein family, and ending with regulation of a downstream cellular process, e.g. transcription.
Identifier: GO:0031958
Synonyms: intracellular corticosteroid receptor signaling pathway
Parent terms: is a nuclear receptor-mediated steroid hormone signaling pathway
Child terms with annotated genes: nuclear receptor-mediated glucocorticoid signaling pathway (3)
Aspect: biological process
Evidence codes: IEA electronic annotation

Genes annotated directly (1):
- NR3C1 (nuclear receptor subfamily 3 group C member 1): involved in, IEA

Further genes annotated to more specific terms (2):
NEDD4, YWHAH
